# BL5018 (RBM34)

Organism: Homo sapiens
Source: Harmonizome dataset NURSA Protein Complexes
Set type: protein complex
Association: protein-protein complex associations by identification of protein in complex recovered using IP-MS
Measurement: protein complex by immuno-precipitation followed by mass spectrometry

Genes (37):
AHNAK, ALX1, ANKRD13C, CIITA, DCD, DDX5, DLAT, FLNA, H4C1, HECTD3, HNRNPU, HSPA2, HSPA5, HSPA6, HSPA8, LIMS2, LMNA, MAD1L1, MTA3, NCOR1, NCOR2, NIPBL, PARP1, PCBP1, PCDH18,
PRDX1, PRDX2, RFC4, RPS14, TK1, TPM2, TPM4, TRAF7, TRIM28, TTN, TUBB, TUBB4B
